Phenotype: abnormal limb posture
Species: Mus musculus
Database: Mouse Genome Informatics, Mammalian Phenotype annotations of single-gene genotypes
Description: atypical intentionally or habitually assumed position of the limbs compared to the normal carriage of the body
Identifier: MP:0004263
Parent terms: is a abnormal posture

Genes whose perturbation gives this phenotype (32):
- Clcn1 (chloride channel, voltage-sensitive 1): Clcn1<adr>/Clcn1<adr> PMID:10628777
- Rnd3 (Rho family GTPase 3): Rnd3<Gt(OST364657)Lex>/Rnd3<Gt(OST364657)Lex> PMID:21552537
- Kif1a (kinesin family member 1A): Kif1a<lgdg>/Kif1a<lgdg>
- Fig4 (FIG4 phosphoinositide 5-phosphatase): Fig4<plt1>/Fig4<plt1> PMID:17572665
- Mpz (myelin protein zero): Mpz<m1Btlr>/Mpz<m1Btlr>
- Neurog2 (neurogenin 2): Neurog2<tm1Fgu>/Neurog2<tm1Fgu> PMID:9539123
- Tcf15 (transcription factor 15): Tcf15<tm1Eno>/Tcf15<tm1Eno> PMID:8955271
- Cntnap1 (contactin associated protein-like 1): Cntnap1<shm>/Cntnap1<shm> PMID:19816196; Cntnap1<shm-5J>/Cntnap1<shm-5J>
- Araf (Araf proto-oncogene, serine/threonine kinase): Araf<tm1Mmc>/Araf<tm1Mmc> PMID:8805280; Araf<tm1Mmc>/Y PMID:8805280
- Myt1l (myelin transcription factor 1-like): Myt1l<em1Jdd>/Myt1l<+> PMID:34614421
- Ntf3 (neurotrophin 3): Ntf3<tm1Lfr>/Ntf3<tm1Lfr> PMID:8208292
- Cntn1 (contactin 1): Cntn1<usl>/Cntn1<usl>
- Rora (RAR-related orphan receptor alpha): Rora<sg>/Rora<sg> PMID:13912552
- Sox10 (SRY (sex determining region Y)-box 10): Sox10<tm1Weg>/Sox10<tm1Weg> PMID:11156606
- Cdo1 (cysteine dioxygenase 1, cytosolic): Cdo1<tm1.1Mhst>/Cdo1<tm1.1Mhst> PMID:21693692
- Gria2 (glutamate receptor, ionotropic, AMPA2 (alpha 2)): Gria2<tm1Rod>/Gria2<tm1Rod> PMID:16042312
- Slc6a9 (solute carrier family 6 (neurotransmitter transporter, glycine), member 9): Slc6a9<tm1Betz>/Slc6a9<tm1Betz> PMID:14622582
- Meox2 (mesenchyme homeobox 2): Meox2<tm1Vpa>/Meox2<tm1Vpa> PMID:10403250
- Large1 (LARGE xylosyl- and glucuronyltransferase 1): Large1<enr-Tg(MbpReg)36Pop>/Large1<enr-Tg(MbpReg)36Pop> PMID:7506762
- Lrsam1 (leucine rich repeat and sterile alpha motif containing 1): Lrsam1<Gt(RRK461)Byg>/Lrsam1<+> PMID:23519028
- Slc12a6 (solute carrier family 12, member 6): Slc12a6<tm1Dlp>/Slc12a6<tm1Dlp> PMID:12368912; Slc12a6<tm1Tjj>/Slc12a6<tm1Tjj> PMID:14532115
- Map1b (microtubule-associated protein 1B): Map1b<Gt(IRESBetageo)2Pgr>/Map1b<Gt(IRESBetageo)2Pgr> PMID:11085878
- Stac3 (SH3 and cysteine rich domain 3): Stac3<tm1a(KOMP)Wtsi>/Stac3<tm1a(KOMP)Wtsi> PMID:23626854
- Lamb1 (laminin B1): Lamb1<Lt>/Lamb1<+> PMID:26705335
- Egr3 (early growth response 3): Egr3<tm1Jmi>/Egr3<tm1Jmi> PMID:9731539
- Clp1 (CLP1, cleavage and polyadenylation factor I subunit): Clp1<em1Slac>/Clp1<em2Slac> PMID:34548404
- Myo5a (myosin VA): Myo5a<d-nBtlr>/Myo5a<d-nBtlr>; Myo5a<d-n2Btlr>/Myo5a<d-n2Btlr>
- cl: cl/cl
- Ugt1a2 (UDP glucuronosyltransferase 1 family, polypeptide A2): Ugt1<tm1.1Afmu>/Ugt1<tm1.1Afmu> PMID:22094718
- cod (cerebellar outflow degeneration): cod/cod
- Mecom (MDS1 and EVI1 complex locus): Mecom<tm1Aspe>/Mecom<tm1Aspe> PMID:24316420
- Dnajc11 (DnaJ heat shock protein family (Hsp40) member C11): Dnajc11<spc>/Dnajc11<spc> PMID:25111180
